Organism: Homo sapiens
Source: Probes & Drugs

Targets (8):
- THRB (thyroid hormone receptor beta): biochemical pActivity 6.2
- HPGD (15-hydroxyprostaglandin dehydrogenase): biochemical pActivity 4.65
- SKA: biochemical pActivity 4.7
- ALOX12 (arachidonate 12-lipoxygenase, 12S type): biochemical pActivity 4.6
- L3MBTL1 (L3MBTL histone methyl-lysine binding protein 1): biochemical pActivity 4.6
- RORC (RAR related orphan receptor C): biochemical pActivity 6.4
- PTPN11 (protein tyrosine phosphatase non-receptor type 11): biochemical pActivity 4.7
- GAA (alpha glucosidase): biochemical pActivity 4.45

Compound: PD233544
